Organism: Mus musculus
Source: Gene Ontology annotations
Aspect: biological process
Evidence codes: IDA direct assay; IMP mutant phenotype; ISO sequence orthology

Genes annotated directly (7):
- Crk (Crk proto-oncogene, adaptor protein): involved in, IDA (occurs in neuromuscular junction) PMID:21041412; IMP (occurs in neuromuscular junction) PMID:21041412
- Crkl (Crk like proto-oncogene, adaptor protein): involved in, IDA (occurs in neuromuscular junction) PMID:21041412; IMP (occurs in neuromuscular junction) PMID:21041412
- Dock7 (dedicator of cytokinesis 7): involved in, IDA (occurs in neuromuscular junction) PMID:21041412; IMP (occurs in neuromuscular junction) PMID:21041412
- Nlgn1 (neuroligin 1): involved in, IDA (occurs in glutamatergic synapse; occurs in hippocampal formation) PMID:15620359; IMP (occurs in glutamatergic synapse; occurs in hippocampal formation) PMID:15620359
- Nlgn2 (neuroligin 2): involved in, IDA (occurs in GABA-ergic synapse; occurs in hippocampal formation) PMID:15620359; IMP (occurs in GABA-ergic synapse; occurs in hippocampal formation) PMID:15620359; IDA (occurs in glycinergic synapse; occurs in brainstem) PMID:19755106; IDA (occurs in GABA-ergic synapse; occurs in brainstem) PMID:19755106; 4 more
- Nlgn3 (neuroligin 3): involved in, ISO
- Ntng2 (netrin G2): involved in, IDA (occurs in glutamatergic synapse; occurs in hippocampal formation) PMID:16980967; IMP (occurs in glutamatergic synapse; occurs in hippocampal formation) PMID:16980967

Further genes annotated to more specific terms (13):
- C1ql2 (complement component 1, q subcomponent-like 2)
- C1ql3 (C1q-like 3)
- Csmd2 (CUB and Sushi multiple domains 2)
- Nptx1 (neuronal pentraxin 1)
- Nrxn1 (neurexin I)
- Nrxn2 (neurexin II)
- Nrxn3 (neurexin III)
- Ntrk3 (neurotrophic tyrosine kinase, receptor, type 3)
- Pten (phosphatase and tensin homolog)
- Reln (reelin)
- Shank3 (SH3 and multiple ankyrin repeat domains 3)
- Slitrk3 (SLIT and NTRK-like family, member 3)
- Zdhhc12 (zinc finger, DHHC domain containing 12)

GO term: postsynaptic specialization assembly
The aggregation, arrangement and bonding together of a set of components to form a postsynaptic specialization, a region that lies adjacent to the cytoplasmic face of the postsynaptic membrane.
Identifier: GO:0098698
Parent terms: is a organelle assembly; is a postsynaptic specialization organization; part of postsynapse assembly
Child terms with annotated genes: postsynaptic density assembly (14)
